Gene set: Serum Alanine Aminotransferase Measurement
Species: Homo sapiens
Database: Enrichr library DisGeNET
Set type: genes associated with a disease
Resource: https://www.disgenet.org

Genes (11):
- HECTD4 (HECT domain E3 ubiquitin protein ligase 4)
- CAST (calpastatin)
- SERPINA1 (serpin family A member 1)
- BRAP (BRCA1 associated protein)
- PNPLA3 (patatin like domain 3, 1-acylglycerol-3-phosphate O-acyltransferase)
- DEPDC5 (DEP domain containing 5, GATOR1 subcomplex subunit)
- RABL3 (RAB, member of RAS oncogene family like 3)
- LINC01411 (long independently transcribed non-coding RNA 1411)
- PHGDH (phosphoglycerate dehydrogenase)
- ST6GALNAC3 (ST6 N-acetylgalactosaminide alpha-2,6-sialyltransferase 3)
- ZDHHC18 (zDHHC palmitoyltransferase 18)
